# Impaired gluconeogenesis

Organism: Homo sapiens
Source: Human Phenotype Ontology gene annotations

An impairment of gluconeogenesis.

Genes with this phenotype in their diseases (3):
- PCK1 (phosphoenolpyruvate carboxykinase 1): phosphoenolpyruvate carboxykinase deficiency, cytosolic (OMIM:261680)
- PCK2 (phosphoenolpyruvate carboxykinase 2, mitochondrial): phosphoenolpyruvate carboxykinase deficiency, mitochondrial (OMIM:261650)
- SLC22A5 (solute carrier family 22 member 5): systemic primary carnitine deficiency disease (OMIM:212140)

Identifier: HP:0005959
Synonyms: Gluconeogenesis impaired
Parent terms: is a Abnormal glucose homeostasis
